Abnormal Autophagy MP:0008260
Mus musculus, Enrichr library MGI Mammalian Phenotype Level 4 2024

Set type: genes associated with a phenotype
Resource: http://www.informatics.jax.org/

Genes (42):
Aars1 Atg3 Bhlha15 Bloc1s1 Clcn7 Clec12a Col8a2 Creg1 Cryba1 Grid2 Herc2 Hprt1 Ido1 Il33 Khdrbs2 Lamp2 Lrrk2 Magel2 Mettl21c Opa1 Oxct1 Pik3r4 Pld1 Prkn Pthlh
Pmp22 Rock1 Rraga Sesn2 Slc33a1 Snap29 Tecpr1 Tmem184b Tsc2 Ubr4 Ulk1 Umod Usp19 Uvrag Vcp WASH2P Whamm
